microRNA set: ephrin receptor binding
Species: Homo sapiens
Database: miEAA, miRPathDB GO Molecular function mature

microRNAs (2):
hsa-miR-200a-3p, hsa-miR-126-3p
